GO term: negative regulation of proteasomal ubiquitin-dependent protein catabolic process
Species: Caenorhabditis elegans
Database: Gene Ontology annotations
Description: Any process that stops, prevents, or reduces the frequency, rate or extent of the breakdown of a protein or peptide by hydrolysis of its peptide bonds, initiated by the covalent attachment of ubiquitin, and mediated by the proteasome.
Identifier: GO:0032435
Synonyms: down regulation of proteasomal ubiquitin-dependent protein catabolic process; down-regulation of proteasomal ubiquitin-dependent protein catabolic process; downregulation of proteasomal ubiquitin-dependent protein catabolic process
Parent terms: is a regulation of proteasomal ubiquitin-dependent protein catabolic process; is a negative regulation of proteasomal protein catabolic process; is a negative regulation of ubiquitin-dependent protein catabolic process
Regulates: negatively regulates proteasome-mediated ubiquitin-dependent protein catabolic process
Aspect: biological process
Evidence codes: IBA biological aspect of ancestor; IMP mutant phenotype

Genes annotated directly (3):
- daf-2 (Insulin-like receptor subunit beta;Protein kinase domain-containing protein;receptor protein-tyrosine kinase): involved in, IMP PMID:23770237
- ubh-4 (Ubiquitin carboxyl-terminal hydrolase ubh-4): involved in, IMP PMID:23770237
- ubxn-1 (UBX domain-containing protein 1): involved in, IBA
